Disease: Autosomal Recessive Polycystic Kidney Disease
Species: Homo sapiens
Database: DisGeNET, curated associations
UMLS: C0085548
Class: Disease or Syndrome

Associated genes (9):
- PKHD1 (PKHD1 ciliary IPT domain containing fibrocystin/polyductin): score 1.00; CTD, GENOMICS_ENGLAND, UNIPROT; 14 papers
- DZIP1L (DAZ interacting zinc finger protein 1 like): score 0.81; CTD, GENOMICS_ENGLAND, ORPHANET; 1 papers
- IFT88 (intraflagellar transport 88): score 0.53; CTD; 2 papers
- AQP1 (aquaporin 1 (Colton blood group)): score 0.51; CTD; 1 papers
- CFTR (CF transmembrane conductance regulator): score 0.50; CTD; 1 papers
- SLC4A2 (solute carrier family 4 member 2): score 0.50; CTD; 1 papers
- EGFR (epidermal growth factor receptor): score 0.32; CTD; 1 papers
- SRC (SRC proto-oncogene, non-receptor tyrosine kinase): score 0.30; CTD; 1 papers
- NPHP3 (nephrocystin 3): score 0.30; CTD; 1 papers
